C12orf50 (Homo sapiens): relations recorded in curated interaction databases

C12orf50 interacts with GAPDHS (IntAct/BioGRID) [PMID 28514442, 33961781]; GOLGA2 (IntAct/BioGRID) [PMID 25416956, 31515488, 32296183].